# cartilage development involved in endochondral bone morphogenesis

Organism: Mus musculus
Source: miEAA, miRPathDB GO Biological process mature

microRNAs (2):
- mmu-miR-133a-3p
- mmu-miR-133b-3p
